# long-chain fatty acyl-CoA dehydrogenase activity

Organism: Escherichia coli K-12
Source: Gene Ontology annotations
Aspect: molecular function
Evidence codes: IEA electronic annotation

Catalysis of the reaction: a long-chain 2,3-saturated fatty acyl-CoA + H+ + oxidized [electron-transfer flavoprotein] = a long-chain (2E)-enoyl-CoA + reduced [electron-transfer flavoprotein]. A long-chain fatty acid has an aliphatic tail containing 13 to 22 carbons.

Genes annotated directly (1):
- fadE (acyl-CoA dehydrogenase): enables, IEA

Identifier: GO:0004466
Synonyms: long-chain-acyl-CoA dehydrogenase activity
Parent terms: is a acyl-CoA dehydrogenase activity
